hsa-miR-216a-5p
Homo sapiens, ENCORI (starBase), predicted sites supported by Argonaute CLIP-seq

Targets (1045):
AMD1, KIAA1191, SENP5, DAZAP1, TMX3, ZNF680, EIF1AD, SNORC, TIMM23, SOCS6, SERPINB8, GNG12, KATNAL1, PRNP, TMBIM6, CCT3, SDCBP, AL365205.1, PLXNA1, PHF20, RND3, CD200R1, HADHB, RXRA, PEX26,
ZNF805, PI4K2B, ELAVL2, ATE1, ZNRF2, STX6, CALU, UNC13B, GABARAPL1, NTRK2, ELP2, TENT5A, STK40, KHDC4, XIAP, TAF8, ATXN1, ANXA11, PSMD11, UBXN4, MAPRE2, HS3ST3B1, HDGF, TGFBR2, CHMP4B,
HNRNPD, ATAD2, ZNF714, HES1, SNAP29, EHMT1, DROSHA, ASH1L, IGF2, CDC42SE2, PGR, HIPK1, DMTF1, SMIM30, UTP14C, NCOR2, ANGEL2, ATP6V1A, PLN, SIK2, ATP2B4, EFR3A, DMXL2, AC132217.2, AC012254.2,
NUDT19, TGFBR3, ZNF263, ARMCX5, C9orf40, ONECUT2, ELAPOR2, OPN3, PPT1, EFCAB14, NOP56, RNF144A, CHML, RAB33B, MMS22L, CFAP298, SNTB2, GABRA1, PDE3A, DDIT3, CHLSN, ORC4, TOMM6, SLC11A2, CBX5,
SGK1, ENC1, EXOC8, IFNGR1, BECN1, ZDHHC17, SRSF6, EIF4B, PSMA6, CHKA, BOD1L1, TMED8, NUP43, PSIP1, HELLS, DBT, TMCO1, MEF2D, SIX4, ZFX, AP5M1, HSPA2, HNRNPDL, SPPL3, APP,
KBTBD11, EZH1, SHOC2, RPL39, TNKS, TOMM70, YWHAB, LMNB2, LITAF, ERLIN1, EML4, C1orf198, SESN3, LIG3, ENDOD1, PEAK1, RHOQ, LEF1, USO1, NT5E, ETNK1, CTSB, CIC, HDAC3, RAD23B,
MARK2, ZFP91, EGLN1, SERTAD4, RBM23, AAK1, PPP2R1B, DIXDC1, LDLRAD4, FLNB, UBN1, TRAK2, MMGT1, NFYA, DCAF6, SIPA1L3, VPS41, VPS53, LETM1, LMBRD2, SSX2IP, OSBPL8, UBA6, GRAMD1A, RAB5B,
GRK3, CCDC43, ZNF264, PPP4R1, ARID1A, NIPBL, OXNAD1, GPSM2, PEA15, GPHRB, SSH2, DZIP3, NUFIP2, DOK6, RNF141, RBBP4, LONP2, ARFGEF2, NAB1, PLEKHA3, SLC25A26, TFRC, CRBN, ATP2B2, PCNX1,
ADIPOR1, PPM1B, PAFAH1B1, PLA2G12A, ZFC3H1, KLHL8, KHDRBS1, TAC1, FNIP1, CHMP1B, FLI1, RC3H1, AL135905.2, PARP14, EIF4A2, KMT2C, IER3IP1, WDR1, ATF6, GUCY1A2, STEAP2, SLC1A2, C5orf22, SYAP1, ELF1,
GNS, HACD3, MRTO4, RPP14, SLC8A1, PRPF38B, YIPF6, ADAM19, SELENOS, MBP, GPR180, PDK3, SEPHS2, ZNF106, UBE2K, SDHA, TGIF1, GNG4, GRIA2, TTLL7, ANGPTL2, GRHL2, GAD1, ZDHHC7, INO80D,
SLC6A6, RAD21, ZBTB39, SELENOI, IDI1, GPCPD1, LPP, STXBP4, COQ7, KIF3B, PTBP3, NRP1, ADSS2, KCTD12, FIS1, MIGA1, MACROH2A1, PURB, PLEKHA1, WDFY3, NFIB, PTP4A1, SLC35F1, HS2ST1, ZNF273,
ZBTB44, MRPL19, TOR1AIP2, CYB5B, PSME3, PPM1A, LRCH2, POU2F1, MESD, MED13, MAGT1, GABPB2, ECT2, PNRC1, NUP153, MKRN1, PIGF, CCNL2, TOMM20, NOM1, GRPEL2, INTS14, ATAD2B, TRIM65, HINT1,
ENAH, KCNAB2, SERPINB9, DARS1, CUL4A, CLDN12, BNIP3L, TWSG1, TRIM44, EPHA5, ZNF304, EPS15, CCNT2, CNN2, MAGEF1, MAPRE1, SLAIN2, CCT6A, CDK8, ZNG1A, KDM5A, ALPP, RC3H2, AFP, ZBTB7A,
TEAD1, PRKCE, FADS1, NKAPD1, METTL21A, ADIPOR2, TMCC1, APBB2, GALC, CUL4B, BAZ2A, SP1, HNRNPUL2, GALNT1, TIPRL, CCL22, MID1, RAB21, AC116366.1, USP37, UBFD1, CBR4, NPNT, ATP1B3, ZNF783,
SRPRB, RABGAP1, DNAJB12, CDK17, PPP4R2, MRPS25, PPP1CB, PRRG4, DVL2, MAP2, TNPO1, TRAPPC14, ZNF644, EIF1AX, MCF2L, FAM199X, EEF2K, SUZ12, MYNN, EPB41L3, TM9SF3, COXFA4, SPATA2, RAC1, PEDS1-UBE2V1,
MNT, BRI3, NDUFAB1, FOSL1, ZNF207, NUCKS1, CAV1, CMPK1, HOXD13, PRP4K, BRD2, PHLDB2, ELMO2, RAP2A, SEPTIN7, ZFAND3, KLHDC3, ENTPD7, CPNE3, AL121594.1, CAV2, GPHRA, NNT, MAVS, PODXL,
G3BP1, FAM241A, HLF, YOD1, SEC61G, HOXB5, MIDEAS, SLC20A1, UBN2, CCNT1, KDM4B, TNRC6C, CEMIP, ITGA2, JAGN1, RFX3, STX16, STIMATE, DDX21, FOXN3, LNPEP, ATRNL1, TTC33, FBXO34, ANAPC13,
GGCT, SLC26A2, CALM1, EIF2S1, MATR3, ABL2, DOCK4, XPNPEP3, MINPP1, ABI2, MAP3K1, UBE2D3, MED22, TRIM2, FGFR1, PPME1, ELOVL5, ADAR, CRKL, CAP1, SETD5, NIPSNAP2, RAB14, XRRA1, CDK4,
DCAF12, ZNF652, HHIP, STXBP5, BTN2A1, RBBP6, INSR, TPM4, JRKL, FBXO30, SLC22A23, C2CD2, ATP11B, DLST, CTSC, PRKAR1A, RREB1, TMC5, DCTPP1, FAM13A, UBR1, GATAD2B, SEC62, RIC8A, ALG11,
EPC1, C1GALT1, CASK, RAB1A, SMAD3, CHAF1A, ERLIN2, BCL9, CDC73, PGRMC1, STAT5B, PAN3, LCOR, SIKE1, STK38, ATP13A3, BCAT1, GABRB3, SLC25A4, AMMECR1L, CRIM1, FBXO8, ZFR, NAA50, TRAM1,
LSM12, ADRB2, SLC44A1, SAMD4B, DNAJB9, TMED2, KIFAP3, GPD1L, LDLRAD3, SLC2A4, CRY2, NUDCD1, LMOD2, ATP8B1, MPHOSPH6, OTUD4, NFYB, TBCC, REEP3, SAR1B, KIF1B, PNPO, NEK6, GAA, ZNF28,
DHX15, TFAP2C, LONRF2, LSM4, LRRC8B, NUP205, LYRM7, YIPF5, LRP12, SRP68, NUDT15, PANK1, SLC2A3, AUTS2, TBC1D9B, DIO2, SORBS2, ZNF521, YWHAG, NACC1, MAN2A2, KMT5B, ACOX1, MDM4, RAB18,
DST, B4GALT5, HDHD2, RNF41, SOCS3, SYNPO, POLR2K, SRGAP1, MYCBP, FAM3C, BLCAP, ABI3BP, USP53, MPZL1, AKAP12, TBC1D15, HDAC2, COL12A1, MAPK10, ZNRF3, ZNF621, PPP1R8, LRRC57, STAG1, THAP6,
TBX3, NFIA, TMUB2, TERF1, OTULIN, RAB11FIP3, CYTH3, EDIL3, SLC35E3, TM4SF1, TDG, TNRC6B, EMC1, CCDC28A, CIAO2A, NAA15, ARMCX2, E2F4, ATXN7L3B, DYRK1A, PAM, BCL2, APPL1, SLC7A2, C8orf58,
CD93, GNL3L, RELCH, NR5A2, PLCL1, ITPRIPL2, PFN2, AMOT, THAP1, MTREX, CD36, MACF1, IGF2BP3, MLEC, METAP2, C1QL3, ATP6V1C1, NMT1, SOX5, NR3C1, SFN, TMEM161B, RAD50, NONO, PPP3R1,
GINS3, INHBE, RBM24, ZNF664, HTD2, THEM4, CCNJ, CCDC6, SCD, TCF4, KRIT1, SF3B3, HAPSTR1, NCOA3, PHAX, CBL, TPT1, DCTD, TBL1X, NIPA1, PUM1, ATXN7L3, TICRR, PAK3, VIM,
PSME1, ZBTB1, RMI2, FDFT1, SDE2, PEG10, UNK, SOWAHC, ZNF417, YEATS2, PAK2, FGF2, REEP5, KIAA1549, UBE2V2, ANXA5, PSD3, LARP1, CYP3A5, COL6A1, RAB3GAP1, ATP11A, RGL1, TP53I11, GPR137B,
ORC6, OAZ1, GAS7, CREBL2, ERC1, NTRK3, SS18, BPNT2, STEAP3, ABLIM1, KPNA1, ZNF148, PRKAB2, NPLOC4, PLOD1, HDDC3, SLC39A14, CD164, AREL1, GATA4, MYL12A, PSMD10, SERBP1, FGFBP3, IGF2BP1,
AGTPBP1, POLR3F, ZNF445, PRKCH, CDKL2, SLC7A1, BUB3, NAMPT, AQP4, MGA, PALLD, RRS1, HS3ST2, DDHD2, LAMA5, MRPS16, POLE, NHLRC3, ZMYM1, ZNF317, TIA1, SCP2, OTUD7B, KMT2D, NUP155,
MBNL2, TBC1D2B, MTX3, CNOT6L, KRT80, MTCL1, RAB2A, API5, C5orf24, MTAP, MAP3K21, STX12, MPHOSPH9, RNF217, ACSL4, DESI2, UBQLN1, ATXN7L1, RSU1, KLF12, DDHD1, IRF2BP2, UBE2D2, NFE2L1, LRIF1,
FN1, PEX11B, FGF12, CAMK2D, CCDC47, LPGAT1, SLC30A4, STK17B, BCL2L11, ARPP19, HNRNPM, HMGXB4, DTL, SEPTIN11, MYLIP, TRA2A, ZNF33A, FOXK1, TENT4B, DRAM1, BRD3, GPBP1, NF2, MGAT4A, ITGB8,
KBTBD8, PHAF1, KNOP1, XPO1, PTPN1, PTPRG, ARF3, TRIAP1, ZDHHC2, MDFIC, EPHA2, ACTB, MME, CAVIN1, FEM1A, RAB11A, DAG1, HTR2A, LPCAT1, COMMD8, CALR, MAN2A1, CYB561, IPO8, RARS1,
ZBTB5, RBM39, FEZ2, CGGBP1, STAM, TNPO2, GOLPH3L, GCLC, UBXN7, ZSCAN25, TIMM10B, RPL7L1, RAP1B, PCLAF, ZIC5, ZNF260, MAPK1IP1L, CDYL2, MEPCE, SLC9A6, PHF20L1, MAML1, ADARB1, SLC4A7, JADE1,
NADK2, ADAMTS9, SEC31A, ARHGAP1, LAMC1, AP1G1, MAP4, CLIC4, SORT1, SKIL, STRIP2, RALGAPB, ITGAV, TMEM245, CDC7, ZKSCAN8, PROX1, MLLT1, FNDC3A, CUX1, ZBTB34, BRAF, PHLPP2, NPHP3, OSBPL11,
ARPC5, PAPOLA, DPYSL2, RDX, DDX39A, TMEM35A, TCEA1, MAPK14, DDX3X, WBP11, TXNIP, ARL1, HIPK2, RUNX1T1, HTT, HNRNPA2B1, RRAGD, JUN, AL445524.2, ZFP36L2, EIF2S3, ATP2B1, NPR3, TMEM170B, MBTPS1,
TRIOBP, DLC1, VAV2, POLR1F, LAMTOR3, ANP32B, SMG1, OXSR1, TMTC3, ANKRD52, PI15, EDEM1, CNOT4, USP22, RGMB, ZFAND6, AL358472.7, GLO1, AC013477.1, MTPN, MSL2, AKT2, PPP2CB, PPP6R3, UHRF2,
IQGAP1, JAZF1, MMACHC, CLGN, EXOC5, ATL3, DTX3L, TAOK1, GIGYF2, S100PBP, KLF9, RIC3, TVP23B, SCAF8, MEF2A, ARL2BP, BRD7, GXYLT2, PDIA6, PECAM1, SETD7, MCM4, BEX3, LIN9, KDM3A,
SMAD7, SLC39A1, PLEKHH3, MCFD2, CREBZF, ZNF146, SRSF2, LMTK2, UBE2V1, XPR1, FCF1, BICD2, NXT2, NSD3, ZKSCAN1, TOB2, RBM5, CD44, ITPRIP, TMEM41B, IRF4, HYAL1, HMGN4, CADM2, AL139353.1,
MYO9A, RBM15B, KHNYN, TP53INP1, CDK6, GAPVD1, SEL1L, CLK4, TMEM106B, NLK, LTA4H, SEMA3D, SELENOW, STOM, MBTD1, RBM47, STXBP3, KDM6B, COL4A2, APLP2, SPATS2, RETREG2, LAT2, H3-3B, HEATR5A,
FZD1, EIF4E3, STYX, DCAF16, RAB8A, PRDX6, KLHL15, PGM2L1, CCDC91, RAB22A, RTN3, CREB3L2, CSNK1G1, TRIM37, WASL, PXYLP1, CAMKK2, PRCP, DIP2B, ATP9A, ZBTB41, HSPA13, RSBN1, LRRC58, RNMT,
ERO1A, ZNF189, TMEM14C, CTH, DCAF17, RAP2B, PARP1, NIBAN2, MARCKS, GPBP1L1, BAG3, VPS26A, SNX19, RAB3D, EEIG1, TAF15, SMAD5, TNFRSF10B, NCKAP1, TRIM4, ARHGAP12, ZNF318, ZNF514, GOLGB1, CHERP,
SDHD, ZMYND11, HAT1, MARCHF6, TKT, MAPK1, KLHL24, SECISBP2L, DYRK2, CPEB2, CSRNP3, CPOX, ACTR10, VPS35, VCPIP1, ZC3H4, PGM3, PDIK1L, SNRNP48, TCF7L2
